GO0006477 protein sulfation
Homo sapiens, miEAA, miRWalk GO mature

microRNAs (5):
- hsa-miR-26b-5p
- hsa-miR-1-3p
- hsa-miR-98-5p
- hsa-miR-1296-5p
- hsa-miR-335-5p
